Organism: Homo sapiens
Source: Harmonizome dataset DisGeNET Gene-Phenotype Associations
Set type: phenotype
Association: gene-phenotype associations curated from genetic association studies
Measurement: genetic association by data aggregation from genome-wide association and other genetic association studies

Genes (79):
UPF3B, MYH11, LOX, SUFU, TRIM32, SRY, FOXE3, SHANK3, ACTA2, STAR, TGFB3, PTCH1, CYP11B1, NNT, NSD1, GNAS, ASXL2, MRAP, BBS1, HERC1, SLC6A8, MGAT2, CCND1, EZH2, TGFB2,
ABAT, GPC4, PMS2, MFAP5, TGFBR2, EED, GLI3, PIGL, PTEN, LRP4, ZDHHC24, AIP, TXNRD2, TCF4, BSCL2, POR, ABCC9, PAFAH1B1, ELN, MC4R, SYNGAP1, CBS, AGGF1, GPC3, LHCGR,
NFIX, MC2R, PLOD1, SETD2, CYP19A1, GPR101, NPR3, FBN1, FGF3, MAT2A, POF1B, TGFBR1, SOST, DNMT3A, SUZ12, APC2, CHD8, BRSK2, KIF7, YWHAE, MYLK, AGPAT2, SMS, NPR2, SMAD3,
FGFR3, PYROXD1, PRKG1, DIS3L2

Gene list: Tall Stature
A height above that which is expected according to age and gender norms. (Human Phenotype Ontology, HP_0000098)
Link: https://www.disgenet.org/browser/0/1/0/C0241240
